PTGES (Homo sapiens): relations recorded in MSigDB transcription factor motif sets

PTGES has its expression controlled by EGR2; PAX4; REL; RELA.